Organism: Homo sapiens
Source: HGNC gene groups

Members (2):
- SLC3A1
- SLC3A2

Gene group: Solute carrier family 3 (SLC3)
References: PMID:23506863, PMID:34684812.
Identifier: HGNC group 2156
Parent terms: subgroup of Solute carrier families (SLC)
